Set: LINC00613
Species: Homo sapiens
Database: Enrichr library lncHUB lncRNA Co-Expression
Set type: genes whose expression correlates most with the named gene across public RNA-seq samples
Resource: https://amp.pharm.mssm.edu/lnchub/

Genes (100):
ADAM32, AGL, AGR3, AMIGO2, APIP, AREG, ATAD2, AZIN1, BAG4, BLTP2, BRINP3, C17orf58, C8orf76, CALCR, CAPRIN1, CCDC43, CERS6, CLGN, COL10A1, COX6C, CRABP2, CYRIB, DEGS1, DERL1, EBAG9,
EEIG2, EFR3A, EIF3H, EPHA3, ESR1, FAF2, FAM91A1, FBXO3, FSIP1, GOSR1, GOSR2, IL19, ISOC1, KCTD6, KNOP1, LGALS8, LIG3, LSM1, MAL2, MARCHF4, MORF4L2, MPP3, MRPL13, MRTFB, MTBP,
MTDH, MTSS1, N4BP3, NAT10, NFATC4, NHERF1, NSD3, NSMCE2, NTAQ1, NTNG1, OR1C1, PCED1B, PDHX, PLEKHF2, PLPBP, POLR3K, PPM1J, PPP6R3, PSMD12, QSER1, RAD21, RAD51C, RMND5B, RNF139, SAMD12,
SLC38A1, SLC39A9, SLITRK6, SQLE, STMND1, TAF2, TANC2, TBC1D31, TCP11L1, TM2D2, TMEM254, TMEM65, TPD52, TRIM44, TSPAN13, TYW2, UBR5, UTP23, VAV3, VMA12, WASHC5, WBP11, WWP1, ZHX1-C8orf76, ZNF572
